PMC4731966-13195 2015 167 MOESM9 ESM.xlsx-GSE46871 Up-Unnamed 1
Homo sapiens, Enrichr library Rummagene signatures

Study: PMC4731966, GSE46871
Set type: gene sets mined from supplementary tables of open-access papers
Resource: https://rummagene.com/

Labelled up (175):
ABHD15, AKAP9, ANKRD11, ARAP2, ARHGAP5, ARHGEF9, ATP2B2, B3GALT1, B3GALT2, BIRC8, BMPR2, CACNB4, CBLN3, CBX5, CCDC59, CERT1, CHD4, CHIC1, CLASP2, CPD, CPEB2, CREBBP, CSNK2A1, CSNK2A3, CTCF,
CUL5, DAB2IP, DCLK1, DCUN1D1, DCX, DDX6, DGKB, DNAJB14, DNAJC2, DNAJC21, DNM3, DNMT3A, DZIP3, EID1, EIF3A, ELF2, EPHA4, ETNK1, FBXO32, FHIP2A, FLRT2, FUT9, FYTTD1, GABRA6, GATAD2B,
GBF1, GRIA3, GRK3, GRM5, HEMK2, HERC1, HERC2, HNRNPU, HSD17B7, HSPA13, HSPA4L, HYCC2, ILDR2, INO80D, INPP5F, KCNB1, KCNC1, KCND2, KIF5B, KLF12, LIN7A, LPGAT1, LTN1, LUC7L, LUZP1,
MAOA, MAP1B, MAP7D2, MAPRE1, MAU2, MBP, MEGF9, MMP16, MSI2, NAA15, NFIA, NLGN1, NR2C2, NR4A2, NRIP1, NTRK2, PAIP1, PCP2, PCYT1A, PDE1A, PIP4K2A, PLCB1, PLXDC2, PNMA8B, PPARGC1A,
PPM1K, PPP2R5E, PRKG1, PROX1, PRPF40A, PTEN, QKI, RAB22A, RAB2A, RAB6B, RALGAPA1, RAP2B, RB1CC1, RC3H2, REEP3, RFC1, RHOBTB3, RIF1, RNF168, RO60, ROCK1, RORA, RORB, RPH3A, RRM2B,
RUFY2, RUNX1T1, SAMD5, SCAPER, SCN1A, SECISBP2L, SFPQ, SH2D5, SLC16A14, SLC17A6, SLC1A2, SLC4A4, SLC5A3, SMAD1, SMARCA2, SMARCA5, SMC1A, SMC2, SMC6, SNW1, SP4, SPPL2A, SPRED1, SPTBN1, SRPK2,
STAU2, SYNE1, TAOK1, TBL1XR1, THOC2, TLCD4, TMOD2, TMOD3, TPR, TRPC5, UBXN4, USP1, USP15, USP7, VMA21, VPS13A, WASL, WDFY3, WNK1, XIAP, XRN2, ZBTB7A, ZEB2, ZFP91, ZNF292
